INTS8 (Homo sapiens): relations recorded in curated interaction databases

INTS8 interacts with CDC5L (IntAct/BioGRID) [PMID 20467437]; CMTM8 (BioGRID) [PMID 33961781]; CRELD1 (BioGRID) [PMID 33961781]; CTDP1 (BioGRID) [PMID 16239144]; DISC1 (IntAct) [PMID 31413325]; DOT1L (BioGRID) [PMID 35850772]; DSCAM (IntAct) [PMID 35914814]; ESR1 (IntAct/BioGRID) [PMID 31527615]; ESR2 (BioGRID) [PMID 29509190]; EZH2 (BioGRID) [PMID 36517590]; FFAR1 (BioGRID) [PMID 33961781]; GLMP (IntAct/BioGRID) [PMID 28514442, 33961781]; GPR182 (BioGRID) [PMID 33961781]; HAX1 (BioGRID) [PMID 33961781]; HCST (BioGRID) [PMID 33961781]; HLA-B (BioGRID) [PMID 33961781]; HLA-DQB1 (BioGRID) [PMID 33961781]; HNRNPL (BioGRID) [PMID 28611215]; IL2RA (BioGRID) [PMID 33961781]; INTS1 (BioGRID) [PMID 20133760]; INTS10 (BioGRID) [PMID 16239144]; INTS14 (BioGRID) [PMID 35271311]; INTS15 (BioGRID) [PMID 26344197]; INTS2 (BioGRID) [PMID 22939629]; INTS3 (BioGRID) [PMID 20133760].
INTS8 interacts with INTS5 (IntAct/BioGRID) [PMID 20133760, 33548203, 33961781]; INTS6 (BioGRID) [PMID 20133760, 34004147]; INTS7 (BioGRID) [PMID 22939629]; KLRD1 (BioGRID) [PMID 33961781]; LAMP3 (IntAct/BioGRID) [PMID 28514442, 33961781]; LMBR1L (BioGRID) [PMID 31073040]; MAPK8IP2 (BioGRID) [PMID 33961781]; MGARP (BioGRID) [PMID 33961781]; NABP2 (BioGRID) [PMID 33961781]; NPTN (BioGRID) [PMID 33961781]; OCIAD1 (BioGRID) [PMID 33961781]; OPALIN (BioGRID) [PMID 33961781]; PLEKHA4 (BioGRID) [PMID 31091453]; POLR1F (BioGRID) [PMID 35271311]; POLR2B (BioGRID) [PMID 35271311]; POLR2E (BioGRID) [PMID 35271311]; POLR2F (BioGRID) [PMID 35271311]; POLR2I (BioGRID) [PMID 35271311]; POLR2J (BioGRID) [PMID 35271311]; POLR2K (BioGRID) [PMID 35271311]; PPP2CA (IntAct/BioGRID) [PMID 28330616, 35271311]; PPP2R1A (IntAct/BioGRID) [PMID 28330616, 33961781]; RNF4 (BioGRID) [PMID 29180619]; S100A6 (BioGRID) [PMID 33961781]; SEM1 (BioGRID) [PMID 16239144, 35271311].
INTS8 interacts with SLC51A (BioGRID) [PMID 26496610]; SSRP1 (BioGRID) [PMID 35271311]; SUPT5H (BioGRID) [PMID 35271311]; TOP1 (BioGRID) [PMID 35271311]; TRIM67 (BioGRID) [PMID 36215168]; UBE2Z (IntAct) [PMID 19549727]; UPK2 (BioGRID) [PMID 33961781]; VCAM1 (IntAct/BioGRID) [PMID 28514442]; VSIG4 (BioGRID) [PMID 33961781].
INTS8 is in a complex with BRCA2 (CORUM) [PMID 16239144]; INTS1 (IntAct/CORUM) [PMID 14681455, 16239144, 32647223, 32697989, 33548203]; INTS10 (IntAct/CORUM) [PMID 14681455, 16239144, 32647223, 32697989, 33548203]; INTS11 (IntAct/CORUM) [PMID 14681455, 16239144, 32647223, 32697989, 33548203]; INTS12 (IntAct/CORUM) [PMID 14681455, 16239144, 32647223, 32697989, 33548203]; INTS13 (IntAct) [PMID 14681455, 32647223, 32697989, 33548203]; INTS14 (IntAct) [PMID 14681455, 32647223, 32697989, 33548203]; INTS2 (IntAct/CORUM) [PMID 14681455, 16239144, 32647223, 32697989, 33548203]; INTS3 (IntAct/CORUM) [PMID 14681455, 16239144, 32647223, 32697989, 33548203]; INTS4 (IntAct/CORUM) [PMID 14681455, 16239144, 32647223, 32697989, 33548203]; INTS5 (IntAct/CORUM) [PMID 14681455, 16239144, 32647223, 32697989, 33548203]; INTS6 (IntAct/CORUM) [PMID 14681455, 16239144, 32647223, 32697989, 33548203]; INTS7 (IntAct/CORUM) [PMID 14681455, 16239144, 32647223, 32697989, 33548203]; INTS9 (IntAct/CORUM) [PMID 14681455, 16239144, 32647223, 32697989, 33548203]; LENG8 (CORUM) [PMID 16239144]; POLR2A (CORUM) [PMID 16239144]; POLR2B (CORUM) [PMID 16239144]; SAC3D1 (CORUM) [PMID 16239144]; SEM1 (CORUM) [PMID 16239144].